Organism: Rattus norvegicus
Source: Rat Genome Database disease ontology annotations
Evidence codes: ISO sequence orthology; ISS sequence or structural similarity

Genes annotated directly (4):
- Scnn1g (sodium channel epithelial 1 subunit gamma): ISO PMID:7550319
- Ren (renin): ISO from CTD PMID:12185466
- Scnn1a (sodium channel epithelial 1 subunit alpha): ISO from CTD PMID:23348737
- Scnn1b (sodium channel epithelial 1 subunit beta): ISO PMID:10589691; ISO from ClinVar PMID:12714866; ISO from CTD PMID:18398334; 1 more

Disease: Liddle syndrome
A renal tubular transport disease that is characterized by hypertension and hypokalemia caused by dysregulation of epithelial sodium channels causing over expression of the channel.
Identifier: DOID:0050477
Synonyms: Liddle's syndrome; LIDLS; pseudoaldosteronism
Parent terms: is a syndrome; is a renal tubular transport disease
Child terms with annotated genes: Liddle Syndrome 1 (1); Liddle Syndrome 2 (1); Liddle Syndrome 3 (1)
